Organism: Aspergillus nidulans FGSC A4
Source: Gene Ontology annotations
Aspect: cellular component
Evidence codes: IEA electronic annotation

Genes annotated directly (2):
- atg15 (triglyceride lipase ATG15): located in, IEA
- mon1: located in, IEA

GO term: multivesicular body membrane
The lipid bilayer surrounding a multivesicular body.
Identifier: GO:0032585
Synonyms: multivesicular endosome membrane; MVB membrane; MVE membrane
Parent terms: is a late endosome membrane; part of multivesicular body
